negative regulation of cell division
Rattus norvegicus, Gene Ontology annotations

Any process that stops, prevents, or reduces the frequency, rate or extent of cell division.

Identifier: GO:0051782
Synonyms: down regulation of cell division; down-regulation of cell division; downregulation of cell division
Parent terms: is a negative regulation of cellular process; is a regulation of cell division
Regulates: negatively regulates cell division
Child terms with annotated genes: negative regulation of cytokinesis (7); negative regulation of asymmetric cell division (1); negative regulation of somatic stem cell division (1)
Aspect: biological process
Evidence codes: IEA electronic annotation; ISO sequence orthology; ISS sequence or structural similarity

Genes annotated directly (7):
- Gpr15lg (G protein-coupled receptor 15 ligand): involved in, ISO
- Ptch1 (patched 1): involved in, ISO
- Blm (BLM RecQ like helicase): involved in, IEA; ISO
- Myc (MYC proto-oncogene, bHLH transcription factor): involved in, ISS; ISO
- Intu (inturned planar cell polarity protein): acts upstream of or within, ISO
- Susd2 (sushi domain containing 2): involved in, ISO
- Txnip (thioredoxin interacting protein): involved in, ISS; IEA; ISO

Further genes annotated to more specific terms (9):
Aspm Aurkb Chmp4c E2f7 E2f8 Mir145 Tex14 Vps4a Zfyve19
